Relations of Homo sapiens KLHL1 in MSigDB transcription factor motif sets, through Pathway Commons

KLHL1 has its expression controlled by E4F1; FOXA2; FOXD3; FOXF2; FOXJ2; GFI1; GTF2A1; GTF2A2; HNF4A; HOXA9; IL10; JUN; MAZ; MEIS1; NHLH1; ONECUT1; POU2F1; POU3F2; REPIN1; RFX1; TCF3; TGIF1; ZEB1.